GO0016594 glycine binding
Mus musculus, miEAA, miRWalk GO mature

microRNAs (16):
- mmu-miR-541-5p
- mmu-miR-15a-5p
- mmu-miR-136-5p
- mmu-miR-301b-3p
- mmu-miR-362-5p
- mmu-miR-451a
- mmu-miR-9-5p
- mmu-miR-124-3p
- mmu-miR-122-5p
- mmu-miR-181a-5p
- mmu-miR-26a-5p
- mmu-miR-140-5p
- mmu-miR-24-3p
- mmu-miR-223-3p
- mmu-miR-19b-3p
- mmu-miR-34b-5p
